OXOPURPUREINE
Homo sapiens, Harmonizome dataset DGIdb Drug Targets 2026

Link: https://dgidb.org/results?searchType=drug&searchTerms=OXOPURPUREINE
Set type: drug
Association: protein-drug associations by data aggregation and curation
Measurement: association by data aggregation

Genes (7):
- HKDC1 (hexokinase domain containing 1)
- HTT (huntingtin)
- FEN1 (flap structure-specific endonuclease 1)
- ATAD5 (ATPase family AAA domain containing 5)
- BAZ2B (bromodomain adjacent to zinc finger domain 2B)
- MAPT (microtubule associated protein tau)
- GMNN (geminin DNA replication inhibitor)
